Androgen receptor messenger RNA (AR mRNA)
Therapeutic Target Database, clinical trial target

Gene: AR
Synonyms: Testosterone receptor (mRNA); Nuclear receptor subfamily 3 group C member 4 (mRNA); NR3C4 (mRNA); Dihydrotestosterone receptor (mRNA); DHTR (mRNA); Androgen receptor (mRNA)
Class: mRNA target
Function: Transcription factor activity is modulated by bound coactivator and corepressor proteins like ZBTB7A that recruits NCOR1 and NCOR2 to the androgen response elements/ARE on target genes, negatively regulating androgen receptor signaling and androgen-induced cell proliferation. Transcription activation is also down-regulated by NR0B2. Activated, but not phosphorylated, by HIPK3 and ZIPK/DAPK3. Steroid hormone receptors are ligand-activated transcription factors that regulate eukaryotic gene expression and affect cellular proliferation and differentiation in target tissues.

Drugs by highest clinical status
Phase 4: Dihydrotestosterone (agonist)
Phase 2: BAY 86-5044 (inhibitor)
Phase 1/2: TRC-253 (antagonist); IONIS-AR-2.5Rx
Phase 1: ISIS-AR; EZN-4176
Patented: EUGENOL (inhibitor)
Discontinued in Phase 1: RU-58841 (inhibitor)
Investigative: 4-(isopropylthio)-2-methoxybenzonitrile (inhibitor); andarine (agonist); 4-(mesitylthio)-2-methoxybenzonitrile (inhibitor); 3-methoxy-4-(m-tolyloxy)benzonitrile (inhibitor); 2'-Hydroxy-3-methoxy-biphenyl-4-carbonitrile (inhibitor); 4-(cyclopropylmethylthio)-2-methoxybenzonitrile (inhibitor); 4-(isopentylthio)-2-methoxybenzonitrile (inhibitor); 6-amino-4-trifluoromethylquinolin-2(1H)-one (inhibitor); 2-methoxy-4-(m-tolyloxy)benzonitrile (inhibitor); 2-chloro-4-(o-tolyloxy)benzonitrile (inhibitor); 4-(p-tolyloxy)-2-(trifluoromethyl)benzonitrile (inhibitor); 4-(mesityloxy)-2-(trifluoromethyl)benzonitrile (inhibitor); 4-(butylthio)-2-methoxybenzonitrile (inhibitor); LG-121071 (inhibitor); 3-chloro-4-(o-tolylthio)benzonitrile (inhibitor); 4-(2,6-dimethylphenylthio)-2-methoxybenzonitrile (inhibitor); NSC-26745 (inhibitor); 3-chloro-4-(o-tolyloxy)benzonitrile (inhibitor); 4-(mesitylthio)-2-(trifluoromethyl)benzonitrile (inhibitor); 3-methoxy-4-(p-tolyloxy)benzonitrile (inhibitor); PF-0998425 (inhibitor); 4-(o-tolyloxy)-2-(trifluoromethyl)benzonitrile (inhibitor); 6-N-propyl -4-trifluoromethylquinolin-2(1H)-one (inhibitor); 2-methoxy-4-(2-methoxyphenylthio)benzonitrile (inhibitor); 2-methoxy-4-(propylthio)benzonitrile (inhibitor); 2-methoxy-4-(o-tolyloxy)benzonitrile (inhibitor); 4-(m-tolyloxy)-2-(trifluoromethyl)benzonitrile (inhibitor); 4-(cyclobutylmethylthio)-2-methoxybenzonitrile (inhibitor); BMS-564929 (inhibitor); 3-methoxy-4-(o-tolyloxy)benzonitrile (inhibitor); 3,2'-bis-trifluoromethyl-biphenyl-4-carbonitrile (inhibitor); RU-56187 (inhibitor); 4-(propylthio)-2-(trifluoromethyl)benzonitrile (inhibitor); 4-(butylthio)-2-(trifluoromethyl)benzonitrile (inhibitor); LGD-2226 (inhibitor); 6-Hydroxyflavanone (inhibitor); 4-(isopropylthio)-2-(trifluoromethyl)benzonitrile (inhibitor); 2-methoxy-4-(p-tolyloxy)benzonitrile (inhibitor); 4-(o-tolylthio)-2-(trifluoromethyl)benzonitrile (inhibitor); YM-175735 (inhibitor); 5-Methoxyflavone (inhibitor); 4-(isopentylthio)-2-(trifluoromethyl)benzonitrile (inhibitor); bisphenol A (antagonist); 1,2-dibromo-4-(1,2-dibromoethyl)cyclohexane (inhibitor); [3H]mibolerone (agonist); RU-43044 (inhibitor); [3H]methyltrienolone (agonist); LG-120838 (inhibitor); WAY-255348 (inhibitor); Epierenone (inhibitor); LGD-5552 (inhibitor); AL-43 (inhibitor); CP-409069 (inhibitor); CP-394531 (inhibitor); flavone (inhibitor); APIGENIN (inhibitor); KAEMPFEROL (inhibitor)
